Organism: Mus musculus
Source: MSigDB 2026.2.Mm, GO molecular function

Members (208):
Pqbp1, Eef2, Ang, Dnajc2, Eif5a, Uqcc5, Snrpb, Prpf6, Eif3k, Nopchap1, Habp4, Snrpe, Prmt7, Eefsec, Mdm2, Snrpn, Prmt5, Eif4a3l2, Xpo5, Efl1, Naa16, Itch, Zfp574, Rplp1rt, Hnrnpk,
Mtif2, Ccdc47, Tma16, Secisbp2l, Smg6, Bag6, Tmco1, Ezh2, Dapl1, Spcs1, Mettl17, Mrrf, Fxr1, Mtif3, Ang4, Srpra, Tmem223, Rplp2, Ybx3, Eif6, Shfl, Ythdf3, Mpv17l2, Usp16, Hspa5,
Zfp593, Nemf, Zfp622, Mtres1, Lonrf2, Rplp1, Eri1, Dhx33, Snrpd1, C1qbp, Cpeb3, Ndufab1, Ppp1ca, Eif2s1, Oxa1l, Rbm3, Pim1, Pym1, Slfn1, Snd1, Ythdf1, Ptcd3, Tmem147, Nmd3, Pttg1,
Snrpc, Ago2, Csnk2b, Cpsf6, Uchl1, Ang5, Eif3c, Malsu1, Pitx2, Gemin4, Rpn2, Srp72, Ang2, Mrm2, Snrnp70, Eif1a, Cpeb4, Derl1, Guf1, Wdr12, Larp1, Dhx29, Letm2, Taco1, Nolc1,
Sec61a1, Rictor, Snrpb2, Letmd1, Cpeb2, Srp68, Dhx9, Ighmbp2, Zfp598, Strap, Ttc5, Eif4a3l1, Smim26, Ddx5, Impact, Csde1, Zc3h12a, Hnrnpc, Slfn14, Uhmk1, Map3k20, Ybx2, Snrpa, Sbds, Mtor,
Eral1, Letm1, Srp54a, Nomo1, Cbx5, Prpf31, Ola1, Nme1, Snrpd3, Gtpbp4, Ltn1, Rpl35, Apobec1, Fmr1, Derl3, Timm50, Pes1, Ncln, Derl2, Gtpbp6, Phf6, Rack1, Ckap5, Eif1, Bop1,
Prmt1, Sec61g, Rbfa, Rnasel, Dap, Mterf4, G3bp1, Srp19, Dnajc1, Secisbp2, Ifih1, Sec61b, Top2b, Nsun4, Serbp1, Cinp, Cd2bp2, Ddx3x, Naa15, Afg2a, Npm1, Slfn2, Ifrd2, Slfn3, Eif4a3,
Mtg2, Afg2b, Pelo, Stau2, Eif5a2, Csnk2a1, Gemin5, Slfn4, Sec61a2, Rbm39, Mcts1, Rpl35a, Rnf135, Snrpd2, Hnrnpu, Ppih, Ung, Eif2a, Tifab, Unk, Ang6, Rpsa, Denr, Naa10, Rps21,
Abcf1, Eif1b, Nvl, Gtpbp10, Abce1, Mtrfr, Cpeb1, Snrpg

Gene list: GOMF_RIBONUCLEOPROTEIN_COMPLEX_BINDING
ribonucleoprotein complex binding
Exact source: GO:0043021
